Disease: common variable immunodeficiency 12
Species: Xenopus tropicalis
Database: Alliance of Genome Resources disease annotations
Description: A common variable immunodeficiency that is characterized by recurrent infections and associated with hypogammaglobulinemia and that has material basis in heterozygous mutation in the NFKB1 gene on chromosome 4q24.
Identifier: DOID:0081154
Synonyms: CVID12; NFKB1 deficiency; NFKB1-RELATED CONDITION; NFKB1-RELATED DISORDERS
Parent terms: is a autosomal dominant disease; is a common variable immunodeficiency
Evidence codes: IEA electronic annotation

Associated genes (1):
- nfkb1 (nuclear factor of kappa light polypeptide gene enhancer in B-cells 1): implicated via orthology, IEA based on NFKB1 (Hsa)
